microRNA set: hyaluronan catabolic process (GO:0030214)
Species: Homo sapiens
Database: miEAA, GO Annotations indirect mature

microRNAs (297):
hsa-let-7b-5p, hsa-let-7d-5p, hsa-miR-1-3p, hsa-miR-101-3p, hsa-miR-103a-3p, hsa-miR-106a-5p, hsa-miR-107, hsa-miR-1202, hsa-miR-1206, hsa-miR-122-5p, hsa-miR-124-3p, hsa-miR-125b-5p, hsa-miR-1272, hsa-miR-1273h-3p, hsa-miR-1276, hsa-miR-1284, hsa-miR-1297, hsa-miR-1305, hsa-miR-130a-3p, hsa-miR-130b-3p, hsa-miR-130b-5p, hsa-miR-132-3p, hsa-miR-1321, hsa-miR-1322, hsa-miR-138-1-3p,
hsa-miR-140-5p, hsa-miR-141-5p, hsa-miR-143-3p, hsa-miR-144-3p, hsa-miR-145-5p, hsa-miR-1468-3p, hsa-miR-146a-5p, hsa-miR-149-3p, hsa-miR-152-3p, hsa-miR-152-5p, hsa-miR-155-5p, hsa-miR-15a-5p, hsa-miR-15b-5p, hsa-miR-16-5p, hsa-miR-17-5p, hsa-miR-181c-3p, hsa-miR-1827, hsa-miR-185-5p, hsa-miR-186-5p, hsa-miR-187-5p, hsa-miR-188-5p, hsa-miR-18a-5p, hsa-miR-18b-5p, hsa-miR-192-3p, hsa-miR-192-5p,
hsa-miR-195-3p, hsa-miR-195-5p, hsa-miR-196a-3p, hsa-miR-196a-5p, hsa-miR-197-5p, hsa-miR-1976, hsa-miR-198, hsa-miR-199a-3p, hsa-miR-199a-5p, hsa-miR-199b-3p, hsa-miR-19a-3p, hsa-miR-19b-3p, hsa-miR-203a-3p, hsa-miR-204-5p, hsa-miR-205-3p, hsa-miR-21-5p, hsa-miR-211-5p, hsa-miR-2113, hsa-miR-215-5p, hsa-miR-216a-5p, hsa-miR-218-5p, hsa-miR-219a-1-3p, hsa-miR-221-3p, hsa-miR-222-3p, hsa-miR-222-5p,
hsa-miR-2278, hsa-miR-24-3p, hsa-miR-25-3p, hsa-miR-2682-5p, hsa-miR-26a-5p, hsa-miR-26b-3p, hsa-miR-26b-5p, hsa-miR-2861, hsa-miR-29b-1-5p, hsa-miR-29b-3p, hsa-miR-301a-3p, hsa-miR-301b-3p, hsa-miR-302a-5p, hsa-miR-302b-5p, hsa-miR-302d-5p, hsa-miR-30a-3p, hsa-miR-30a-5p, hsa-miR-3121-5p, hsa-miR-3122, hsa-miR-3127-3p, hsa-miR-3129-5p, hsa-miR-3132, hsa-miR-3133, hsa-miR-3148, hsa-miR-3153,
hsa-miR-3155a, hsa-miR-3155b, hsa-miR-3160-3p, hsa-miR-3164, hsa-miR-3166, hsa-miR-3175, hsa-miR-3194-5p, hsa-miR-32-3p, hsa-miR-32-5p, hsa-miR-320a-3p, hsa-miR-324-3p, hsa-miR-328-3p, hsa-miR-328-5p, hsa-miR-330-3p, hsa-miR-331-3p, hsa-miR-338-5p, hsa-miR-34a-5p, hsa-miR-34b-5p, hsa-miR-34c-5p, hsa-miR-3529-3p, hsa-miR-3529-5p, hsa-miR-3609, hsa-miR-363-3p, hsa-miR-3666, hsa-miR-3667-3p,
hsa-miR-367-3p, hsa-miR-3671, hsa-miR-3682-5p, hsa-miR-3686, hsa-miR-3691-3p, hsa-miR-373-3p, hsa-miR-376a-3p, hsa-miR-376b-3p, hsa-miR-379-5p, hsa-miR-3909, hsa-miR-3913-5p, hsa-miR-3927-3p, hsa-miR-3935, hsa-miR-3972, hsa-miR-422a, hsa-miR-424-5p, hsa-miR-4270, hsa-miR-4291, hsa-miR-4295, hsa-miR-4310, hsa-miR-4441, hsa-miR-4465, hsa-miR-4487, hsa-miR-449a, hsa-miR-449b-5p,
hsa-miR-449c-5p, hsa-miR-4509, hsa-miR-450a-1-3p, hsa-miR-4514, hsa-miR-451b, hsa-miR-4524a-5p, hsa-miR-4524b-3p, hsa-miR-4524b-5p, hsa-miR-454-3p, hsa-miR-4642, hsa-miR-4643, hsa-miR-4645-5p, hsa-miR-4659a-3p, hsa-miR-4659b-3p, hsa-miR-466, hsa-miR-4668-5p, hsa-miR-4670-3p, hsa-miR-4673, hsa-miR-4682, hsa-miR-4691-3p, hsa-miR-4692, hsa-miR-4696, hsa-miR-4714-3p, hsa-miR-4715-3p, hsa-miR-4728-5p,
hsa-miR-4729, hsa-miR-4735-3p, hsa-miR-4739, hsa-miR-4742-5p, hsa-miR-4744, hsa-miR-4753-3p, hsa-miR-4756-5p, hsa-miR-4761-3p, hsa-miR-4761-5p, hsa-miR-4762-5p, hsa-miR-4771, hsa-miR-4776-3p, hsa-miR-4789-3p, hsa-miR-4793-5p, hsa-miR-4802-3p, hsa-miR-484, hsa-miR-495-3p, hsa-miR-497-5p, hsa-miR-499b-5p, hsa-miR-5003-3p, hsa-miR-503-5p, hsa-miR-506-5p, hsa-miR-515-5p, hsa-miR-5196-3p, hsa-miR-5197-3p,
hsa-miR-519a-3p, hsa-miR-519b-3p, hsa-miR-519c-3p, hsa-miR-519d-5p, hsa-miR-519e-5p, hsa-miR-520a-3p, hsa-miR-520c-3p, hsa-miR-520f-5p, hsa-miR-545-3p, hsa-miR-548ah-5p, hsa-miR-548as-3p, hsa-miR-548az-5p, hsa-miR-548c-3p, hsa-miR-548p, hsa-miR-548t-5p, hsa-miR-548u, hsa-miR-548v, hsa-miR-551a, hsa-miR-551b-3p, hsa-miR-552-5p, hsa-miR-556-5p, hsa-miR-558, hsa-miR-5580-3p, hsa-miR-5587-5p, hsa-miR-5589-3p,
hsa-miR-562, hsa-miR-5688, hsa-miR-5695, hsa-miR-5696, hsa-miR-5697, hsa-miR-570-3p, hsa-miR-571, hsa-miR-574-3p, hsa-miR-577, hsa-miR-579-3p, hsa-miR-582-5p, hsa-miR-585-5p, hsa-miR-590-5p, hsa-miR-600, hsa-miR-603, hsa-miR-607, hsa-miR-6074, hsa-miR-608, hsa-miR-6131, hsa-miR-617, hsa-miR-627-3p, hsa-miR-633, hsa-miR-646, hsa-miR-6504-3p, hsa-miR-6513-5p,
hsa-miR-663a, hsa-miR-664b-3p, hsa-miR-6716-5p, hsa-miR-6731-5p, hsa-miR-6733-5p, hsa-miR-6734-3p, hsa-miR-6739-5p, hsa-miR-675-5p, hsa-miR-6754-5p, hsa-miR-6755-5p, hsa-miR-6756-3p, hsa-miR-6759-3p, hsa-miR-6785-5p, hsa-miR-6820-3p, hsa-miR-6826-3p, hsa-miR-6831-5p, hsa-miR-6832-3p, hsa-miR-6838-5p, hsa-miR-6852-3p, hsa-miR-6853-3p, hsa-miR-6866-3p, hsa-miR-6882-5p, hsa-miR-6883-5p, hsa-miR-7-1-3p, hsa-miR-7-2-3p,
hsa-miR-708-3p, hsa-miR-708-5p, hsa-miR-7106-5p, hsa-miR-7109-3p, hsa-miR-7152-3p, hsa-miR-7157-5p, hsa-miR-7161-5p, hsa-miR-744-5p, hsa-miR-759, hsa-miR-765, hsa-miR-8085, hsa-miR-8485, hsa-miR-873-5p, hsa-miR-887-5p, hsa-miR-892c-5p, hsa-miR-92a-3p, hsa-miR-92b-3p, hsa-miR-93-5p, hsa-miR-936, hsa-miR-942-3p, hsa-miR-942-5p, hsa-miR-98-5p
